presynaptic cytoskeleton
Drosophila melanogaster, Gene Ontology annotations

The portion of the cytoskeleton contained within the presynapse.

Identifier: GO:0099569
Parent terms: is a cytoskeleton; part of presynapse
Child terms with annotated genes: cytoskeleton of presynaptic active zone (8)
Aspect: cellular component
Evidence codes: IDA direct assay

Genes annotated directly (1):
- Vap33 (VAMP-associated protein 33kDa): is active in, IDA (part of neuromuscular junction) PMID:12160747

Further genes annotated to more specific terms (8):
brp, Bsg, Fife, Git, Rbp, Rim, stnB, Ten-a
